Organism: Homo sapiens
Source: Gene Ontology annotations
Aspect: biological process
Further genes annotated only to more specific terms: 570
Evidence codes: IBA biological aspect of ancestor; IDA direct assay; IEA electronic annotation; IMP mutant phenotype

Genes annotated directly (3):
- MYO6 (myosin VI): involved in, IMP PMID:15837803
- POFUT2 (protein O-fucosyltransferase 2): involved in, IDA PMID:17395589
- TNF (tumor necrosis factor): involved in, IEA

Genes annotated directly: involved in, IBA (4):
- ICA1L (islet cell autoantigen 1 like)
- ICA1 (islet cell autoantigen 1)
- PTPRN (protein tyrosine phosphatase receptor type N)
- PTPRN2 (protein tyrosine phosphatase receptor type N2)

GO term: regulation of secretion
Any process that modulates the frequency, rate or extent of the controlled release of a substance from a cell or a tissue.
Identifier: GO:0051046
Parent terms: is a regulation of transport
Regulates: regulates secretion
Child terms with annotated genes: regulation of peptide secretion (193); regulation of gamma-aminobutyric acid secretion (3); regulation of icosanoid secretion (15); regulation of excretion (10); regulation of saliva secretion (7); positive regulation of secretion (298); negative regulation of secretion (158); regulation of gastric acid secretion (6); regulation of mucus secretion (3); regulation of pancreatic juice secretion (4); regulation of bile acid secretion (5); regulation of lactation (3); regulation of secretion by cell (530)
